# decreased colon length

Organism: Mus musculus
Source: Mouse Genome Informatics, Mammalian Phenotype annotations of single-gene genotypes

reduced length of the portion of the large intestine between the cecum and the rectum

Genes whose perturbation gives this phenotype (25):
- Ace2 (angiotensin converting enzyme 2): Ace2<em#Yngh>/Y PMID:25448263; Ace2<em1Cya>/Y PMID:33097186
- Adamdec1 (ADAM-like, decysin 1): Adamdec1<tm1Dgen>/Adamdec1<tm1Dgen> PMID:27226416
- Adamts18 (ADAM metallopeptidase with thrombospondin type 1 motif 18): Adamts18<tm1.1Wzha>/Adamts18<tm1.1Wzha> PMID:28145888
- Arhgap17 (Rho GTPase activating protein 17): Arhgap17<Gt(RRN062)Byg>/Arhgap17<Gt(RRN062)Byg> PMID:27229483
- B3gnt6 (UDP-GlcNAc:betaGal beta-1,3-N-acetylglucosaminyltransferase 6): B3gnt6<tm1Lx>/B3gnt6<tm1Lx> PMID:17517967
- Enpp3 (ectonucleotide pyrophosphatase/phosphodiesterase 3): Enpp3<tm1Ktak>/Enpp3<tm1Ktak> PMID:25692702
- Fam3d (FAM3 metabolism regulating signaling molecule D): Fam3d<em1Wko>/Fam3d<em1Wko> PMID:33219235
- Fem1a (fem 1 homolog a): Fem1a<tm1Seno>/Fem1a<tm1Seno> PMID:26439841
- Fgf10 (fibroblast growth factor 10): Fgf10<tm1Ska>/Fgf10<tm1Ska> PMID:16956603
- Fndc4 (fibronectin type III domain containing 4): Fndc4<tm1.1Mabo>/Fndc4<tm1.1Mabo> PMID:27066907
- Gatm (glycine amidinotransferase (L-arginine:glycine amidinotransferase)): Gatm<em1Btlr>/Gatm<em1Btlr> PMID:28137860; Gatm<em1Btlr>/Gatm<m1Btlr> PMID:28137860; Gatm<m1Btlr>/Gatm<m1Btlr> PMID:28137860
- Gpr35 (G protein-coupled receptor 35): Gpr35<em1Niess>/Gpr35<em1Niess> PMID:32755573
- Il19 (interleukin 19): Il19<tm2Vlcg>/Il19<tm2Vlcg> PMID:25794104
- Lncucc1: Lncucc1<em1Bwu>/Lncucc1<em1Bwu> PMID:33055157
- Map3k8 (mitogen-activated protein kinase kinase kinase 8): Map3k8<tm1.2Gkl>/Map3k8<tm1.2Gkl> PMID:23064365
- Mir139 (microRNA 139): Mir139<em1Jwli>/Mir139<em1Jwli> PMID:26859226
- Muc2 (mucin 2): Muc2<wnn>/Muc2<wnn> PMID:18318598
- Nlrp6 (NLR family, pyrin domain containing 6): Nlrp6<tm1Macha>/Nlrp6<tm1Macha> PMID:21593405
- Rasa1 (RAS p21 protein activator 1): Rasa1<tm1Wid>/Rasa1<tm1Wid> PMID:22949508
- Rnf20 (ring finger protein 20): Rnf20<Gt(RRJ249)Byg>/Rnf20<+> PMID:26854224
- Slc44a4 (solute carrier family 44, member 4): Slc44a4<tm1.2Said>/Slc44a4<tm1.2Said> PMID:38713615
- Tlr5 (toll-like receptor 5): Tlr5<tm1Aki>/Tlr5<tm1Aki> PMID:25172014
- Tmem132a (transmembrane protein 132A): Tmem132a<tm1a(KOMP)Wtsi>/Tmem132a<tm1a(KOMP)Wtsi> PMID:39385148
- Tmem258 (transmembrane protein 258): Tmem258<tm1.1(KOMP)Vlcg>/Tmem258<+> PMID:27974209
- Wnt5a (WNT family member 5A): Wnt5a<tm1Amc>/Wnt5a<tm1Amc> PMID:19577771

Identifier: MP:0013956
Synonyms: reduced colon length; short colon
Parent terms: is a abnormal colon morphology; is a decreased large intestine length
